TG(20:5(5Z,8Z,11Z,14Z,17Z)/16:0/22:6(4Z,7Z,10Z,13Z,16Z,19Z))
Homo sapiens, Harmonizome dataset HMDB Metabolites of Enzymes

Link: http://www.hmdb.ca/metabolites/HMDB55695
Set type: metabolite
Association: protein-metabolite associations by manual literature curation
Measurement: association by literature curation

Genes (34):
- APOA1 (apolipoprotein A1)
- CPT2 (carnitine palmitoyltransferase 2)
- PNPLA3 (patatin like domain 3, 1-acylglycerol-3-phosphate O-acyltransferase)
- MOGAT3 (monoacylglycerol O-acyltransferase 3)
- PNLIP (pancreatic lipase)
- APOA5 (apolipoprotein A5)
- LIPA (lipase A, lysosomal acid type)
- APOC3 (apolipoprotein C3)
- LIPG (lipase G, endothelial type)
- LIPF (lipase F, gastric type)
- SLC27A1 (solute carrier family 27 member 1)
- PNLIPRP2 (pancreatic lipase related protein 2 (gene/pseudogene))
- MGLL (monoglyceride lipase)
- CES1 (carboxylesterase 1)
- LIPE (lipase E, hormone sensitive type)
- CPT1A (carnitine palmitoyltransferase 1A)
- CETP (cholesteryl ester transfer protein)
- LPL (lipoprotein lipase)
- PLB1 (phospholipase B1)
- APOE (apolipoprotein E)
- CPT1B (carnitine palmitoyltransferase 1B)
- CD36 (CD36 molecule (CD36 blood group))
- P4HB (prolyl 4-hydroxylase subunit beta)
- MOGAT2 (monoacylglycerol O-acyltransferase 2)
- LIPC (lipase C, hepatic type)
- CEL (carboxyl ester lipase)
- DGAT2 (diacylglycerol O-acyltransferase 2)
- PNLIPRP1 (pancreatic lipase related protein 1)
- DGAT1 (diacylglycerol O-acyltransferase 1)
- MTTP (microsomal triglyceride transfer protein)
- APOA4 (apolipoprotein A4)
- PNPLA4 (patatin like domain 4, phospholipase and triacylglycerol lipase)
- APOB (apolipoprotein B)
- MOGAT1 (monoacylglycerol O-acyltransferase 1)
